Organism: Xenopus tropicalis
Source: Alliance of Genome Resources disease annotations
Evidence codes: IEA electronic annotation

Associated genes (1):
- huwe1 (HECT, UBA and WWE domain containing E3 ubiquitin protein ligase 1): implicated via orthology, IEA based on HUWE1 (Hsa)

Disease: syndromic X-linked intellectual disability Turner type
A syndromic X-linked intellectual disability characterized by moderate to severe intellectual deficit in boys and moderate intellectual deficit in girls, macrocephaly, and holoprosencephaly present in some cases that has material basis in mutation in the HUWE1 gene on chromosome Xp11.22.
Identifier: DOID:0060811
Synonyms: Brooks-Wisniewski-Brown syndrome; HUWE1-related condition; JMS; Juberg-Marsidi mental retardation syndrome; Juberg-Marsidi syndrome; mental retardation and macrocephaly syndrome
Parent terms: is a syndromic X-linked intellectual disability; is a X-linked recessive disease; is a syndrome; is a Facies; is a Macrocephaly; is a Growth Disorders; is a Muscle Spasticity
